Organism: Xenopus laevis
Source: Alliance of Genome Resources disease annotations
Evidence codes: IEA electronic annotation

Associated genes (1):
- fancl.L: implicated via orthology, IEA based on FANCL (Hsa)

Disease: Fanconi anemia complementation group L
A Fanconi anemia that has material basis in homozygous or compound heterozygous mutation in the PHF9 gene on chromosome 2p16.
Identifier: DOID:0111082
Synonyms: FANCL; FANCL-RELATED CONDITION
Parent terms: is a autosomal recessive disease; is a Fanconi anemia
